protein targeting to vacuole
Gallus gallus, Gene Ontology annotations

The process of directing proteins towards the vacuole, usually using signals contained within the protein.

Identifier: GO:0006623
Synonyms: protein vacuolar targeting; protein-vacuolar targeting; protein-vacuole targeting; vacuolar protein sorting
Parent terms: is a protein targeting; is a intracellular protein transport; is a vacuolar transport; is a protein localization to vacuole; is a establishment of protein localization to vacuole
Child terms with annotated genes: protein targeting to lysosome (20); protein targeting to vacuole involved in autophagy (5)
Aspect: biological process
Evidence codes: IBA biological aspect of ancestor; IEA electronic annotation

Genes annotated directly: involved in, IEA (4):
MON1A, VPS41, VPS54, VPS8

Genes annotated directly: involved in, IBA (6):
- AP3D1 (adaptor related protein complex 3 delta 1 subunit)
- PIK3R4 (phosphoinositide-3-kinase regulatory subunit 4)
- VPS37A (VPS37A subunit of ESCRT-I)
- VPS37B (VPS37B subunit of ESCRT-I)
- VPS37C (VPS37C subunit of ESCRT-I)
- VPS37D (VPS37D subunit of ESCRT-I)

Further genes annotated to more specific terms (21):
NBR1, VPS53, SORL1, HGS, LAMP2, ZFYVE16, NEDD4, SQSTM1, VPS4A, IGF2R, HSPA8, M6PR, GNPTAB, RAB7A, AP4M1, CLU, LAPTM5, GGA3, SNX16, GCC2, SCARB2
